Hr (Hr, lysine demethylase and nuclear receptor corepressor)
Mus musculus, RegNetwork

Targets (31):
- Hr (Hr, lysine demethylase and nuclear receptor corepressor)
- Gatad2a (GATA zinc finger domain containing 2A)
- Rbbp4 (retinoblastoma binding protein 4, chromatin remodeling factor)
- Mta2 (metastasis-associated gene family, member 2)
- Rbbp7 (retinoblastoma binding protein 7, chromatin remodeling factor)
- Hdac8 (histone deacetylase 8)
- Mbd2 (methyl-CpG binding domain protein 2)
- Hoxa11 (homeobox A11)
- Hdac11 (histone deacetylase 11)
- Rorb (RAR-related orphan receptor beta)
- Csnk2a1 (casein kinase 2, alpha 1 polypeptide)
- Phf21a (PHD finger protein 21A)
- Vdr (vitamin D (1,25-dihydroxyvitamin D3) receptor)
- Hdac1 (histone deacetylase 1)
- Hdac2 (histone deacetylase 2)
- Sap30 (Sin3A associated protein 30)
- Satb2 (special AT-rich sequence binding protein 2)
- Hdac7 (histone deacetylase 7)
- Phf12 (PHD finger protein 12)
- Cbx5 (chromobox 5)
- Morf4l1 (mortality factor 4 like 1)
- Mta3 (metastasis associated 3)
- Suds3 (suppressor of defective silencing 3 homolog (S. cerevisiae))
- Hdac10 (histone deacetylase 10)
- Sall1 (spalt like transcription factor 1)
- Hdac6 (histone deacetylase 6)
- Hdac4 (histone deacetylase 4)
- Sap18 (Sin3A-associated polypeptide 18)
- Zfp217 (zinc finger protein 217)
- Ing2 (inhibitor of growth family, member 2)
- Mbd3 (methyl-CpG binding domain protein 3)
